Pathway: Metiamide Action Pathway
Species: Mus musculus
Database: PathWhiz, Enrichment Map gene sets
Identifier: PW000712
Note: members projected from human orthologs

Genes (9):
Atp4a Atp4b Ca1 Cckbr Chrm3 Gast Hrh2 Sst Sstr4
